Organism: Mus musculus (genes given as human orthologs)
Source: Harmonizome dataset MPO Gene-Phenotype Associations
Set type: phenotype
Association: gene-phenotype associations from phenotyping studies of knockout mice
Measurement: association by various assays depending on phenotype

Genes (11):
- ALKBH1 (alkB homolog 1, histone H2A dioxygenase)
- CAPN2 (calpain 2)
- CCN1 (cellular communication network factor 1)
- CUL4B (cullin 4B)
- FGFRL1 (fibroblast growth factor receptor like 1)
- FZR1 (fizzy and cell division cycle 20 related 1)
- ITGB3 (integrin subunit beta 3)
- MECOM (MDS1 and EVI1 complex locus)
- MET (MET proto-oncogene, receptor tyrosine kinase)
- PAK4 (p21 (RAC1) activated kinase 4)
- SLC20A1 (solute carrier family 20 member 1)

Gene set: pale placenta
placenta lacking normal reddish coloration, often refers to bloodless condition (Mammalian Phenotype Ontology, MP_0004266)
Link: http://www.informatics.jax.org/searches/Phat.cgi?id=MP:0004266
